Set: TG(18:1(11Z)/22:4(7Z,10Z,13Z,16Z)/24:1(15Z))
Species: Homo sapiens
Database: Harmonizome dataset HMDB Metabolites of Enzymes
Link: http://www.hmdb.ca/metabolites/HMDB49518
Set type: metabolite
Association: protein-metabolite associations by manual literature curation
Measurement: association by literature curation

Genes (34):
APOA1 APOA4 APOA5 APOB APOC3 APOE CD36 CEL CES1 CETP CPT1A CPT1B CPT2 DGAT1 DGAT2 LIPA LIPC LIPE LIPF LIPG LPL MGLL MOGAT1 MOGAT2 MOGAT3
MTTP P4HB PLB1 PNLIP PNLIPRP1 PNLIPRP2 PNPLA3 PNPLA4 SLC27A1
